# regulation of neurotransmitter loading into synaptic vesicle (GO:0099162)

Organism: Mus musculus
Source: miEAA, GO Annotations indirect mature

microRNAs (3):
mmu-miR-1192, mmu-miR-149-5p, mmu-miR-495-3p
